Compound: GSK299115A
Species: Homo sapiens
Database: DSigDB
Evidence: kinase inhibitor profiling, GSK panel

Targets (2):
- ROCK2 (Rho associated coiled-coil containing protein kinase 2): 10.08% of control activity at 1uM
- ROCK1 (Rho associated coiled-coil containing protein kinase 1): 8.15% of control activity at 1uM
